# CD27 receptor binding

Organism: Rattus norvegicus
Source: Gene Ontology annotations
Aspect: molecular function
Evidence codes: IEA electronic annotation; ISO sequence orthology

Binding to a CD27, a receptor found on the surface of T cells and some B cells and NK cells.

Genes annotated directly (1):
- Siva1 (SIVA1, apoptosis-inducing factor): enables, IEA; ISO

Identifier: GO:0005175
Parent terms: is a tumor necrosis factor receptor superfamily binding
